# RNH1

Organism: Homo sapiens
Source: miEAA, miRTarBase mature

microRNAs (16):
- hsa-miR-125b-5p
- hsa-miR-15a-5p
- hsa-miR-15b-5p
- hsa-miR-16-5p
- hsa-miR-195-5p
- hsa-miR-2278
- hsa-miR-4270
- hsa-miR-4441
- hsa-miR-4685-5p
- hsa-miR-6731-5p
- hsa-miR-6754-5p
- hsa-miR-6760-5p
- hsa-miR-6837-5p
- hsa-miR-7113-5p
- hsa-miR-8085
- hsa-miR-92a-3p
